Organism: Homo sapiens
Source: miEAA, miRPathDB GO Biological process mature

microRNAs (64):
hsa-miR-30a-5p hsa-miR-181a-5p hsa-miR-181d-5p hsa-miR-30c-5p hsa-miR-21-5p hsa-miR-34a-5p hsa-miR-149-5p hsa-miR-128-1-5p hsa-miR-200a-3p hsa-miR-92a-3p hsa-miR-424-5p hsa-miR-200c-3p hsa-miR-195-5p hsa-miR-193b-3p hsa-miR-212-3p hsa-let-7c-5p hsa-miR-342-5p hsa-miR-15a-5p hsa-miR-30d-5p hsa-miR-17-5p hsa-miR-675-5p hsa-miR-574-3p hsa-miR-22-3p hsa-miR-29a-3p hsa-miR-663a
hsa-miR-194-5p hsa-miR-29c-3p hsa-miR-6789-5p hsa-miR-6838-5p hsa-miR-26a-5p hsa-miR-125b-5p hsa-miR-30b-5p hsa-miR-29c-5p hsa-miR-29b-3p hsa-miR-452-5p hsa-miR-218-5p hsa-miR-181c-5p hsa-miR-1296-3p hsa-miR-27a-3p hsa-miR-27b-3p hsa-miR-497-5p hsa-miR-19a-3p hsa-miR-425-3p hsa-miR-146a-5p hsa-miR-30e-5p hsa-miR-223-3p hsa-miR-181b-5p hsa-miR-4664-5p hsa-miR-15b-5p hsa-miR-155-5p
hsa-miR-4447 hsa-miR-3939 hsa-let-7b-5p hsa-miR-214-3p hsa-miR-200b-3p hsa-miR-9-5p hsa-miR-6825-5p hsa-miR-484 hsa-miR-708-5p hsa-let-7a-5p hsa-miR-615-3p hsa-miR-4472 hsa-miR-101-3p hsa-miR-186-5p

microRNA set: covalent chromatin modification
